ZNF860 (zinc finger protein 860)
Homo sapiens, ChEA3 tissue library, upper GI

Content: genes co-expressed with the factor in samples of this tissue

Co-expressed genes (300):
DDN FAM86LP TRIM60P14 RPSAP74 KRR1P1 APOOP5 CTD-2235C13.1 NEK9 MTATP6P27 RP11-654E17.2 SLC25A18 BRINP2 FTH1P1 UGT2B7 RPL23AP97 RP11-481K9.4 RP3-454G6.2 RFXAP RPL31P1 DNAJC9 SELENOV ITPRID1 RP3-461F17.3 PFN1P3 NDUFA3P3
DAOA CR848007.2 CBX1P2 AC069154.4 CHEK1 KCTD11 RP11-452K12.6 ZNF887P AP002381.2 CCPG1 RHEBP2 RP1-302G2.5 COCH RPL29P14 E2F4 CTB-1048E9.7 AGAP5 IFNWP19 WTAPP1 AC093724.2 PDXDC1 GAPDHS NDUFV2P1 FAM91A3P SYT14P1
SMPDL3B BP-21264C1.1 RP11-27I1.4 NLRP3P1 PTCHD3P1 AC068279.3 TUBA3D IL1RAPL2 HNRNPA1P7 P4HA3 PCBP2 EIF4BP2 SPTLC1P1 DUXAP8 RNF2P1 CTC-250P20.2 KRT18P7 CPSF1P1 GPR78 IGHE RP11-262H14.11 BMS1P3 TRIM17 CYP27B1 TP53TG3D
RAB1B LDC1P RP11-73B2.6 RP11-723O4.3 VPS11 NBPF7P FAM25A RP11-495P10.10 CDRT15P1 KRT8P46 AC010547.9 CDRT15 HCG4P7 TSSK1B GCSHP3 NBEAP3 RP11-55J15.2 FAM25BP XXBAC-BPG181B23.6 OR5BK1P ZFP69B SNX18P26 ANKRD20A17P HPD RP11-50E11.2
CLCA3P HCG22 OR5E1P TUBA3E ULK4P2 AC096579.13 ZBTB32 RPS26P54 AC012501.3 AC027682.1 RPL23AP1 RP11-392E22.5 RP11-404P21.9 RP11-274B21.13 RP11-346M5.1 FDPSP7 AL450992.6 RP11-618P13.1 TSSK2 TINCR PCBP2P1 RP11-119F19.4 RP11-343C2.9 CALML3 IFITM4P
CTD-2547E10.6 CYP4F25P SAA2-SAA4 DPPA2P4 SAA4 AC243587.1 HMGN2P5 RP11-303G3.6 CLDN34 GPR79P PDZK1P1 AC018804.6 RP11-236F9.2 RP11-69H7.2 WHR1B RP11-84A14.6 ZBTB45P2 RP11-690I21.3 XXBAC-BPG32J3.20 RP11-369J21.13 IMPA1P1 NUP210P3 AC010642.2 OR7E28P RP11-141C7.5
CTD-2285G11.1 LRRC37A15P TRBV27 OR6E1P UBE2L4 RAB40AL ADAM21 MED28P7 RP11-192N10.2 RP11-58C22.1 KRT8P47 AC007272.3 RP11-1036E20.7 RP11-403I13.9 AQP2 MAL2 RP11-100G15.12 CH17-478G19.2 PPP1R2P1 BMS1P7 RP11-81A22.5 SIGLEC22P TMSB4XP6 DDIT4L C5orf67
IGKJ2 AGAP13P CYP4A26P ACOT6 TRGV2 AP002884.2 RP11-1221G12.2 LDHAL6B IGHGP AP005242.1 FAM25C RP11-96A1.4 POLDIP2 ANTXRLP1 KRT37 MT1DP OR8T1P OR5BT1P RP11-193F5.4 OR5BA1P RP11-702H23.2 RP11-645C24.4 RP5-1173I20.1 RP11-23J9.6 AC114737.3
PGBD4P3 OR52V1P AC003958.1 KRT41P IGKJ1 C3orf80 SPDYE18 AC131097.4 SPDYE2B YTHDF3 ANTXRL RP11-885B4.2 PRSS51 NBPF5P CATSPERZ KRTAP5-2 FAM90A12 REG3G RP11-403P17.5 HHATL RP3-511B24.5 AC004381.8 IGKJ4 RBMY2BP KRT3
FAM25G DEFB109B RP11-274B21.2 RP11-15B24.3 IL9RP3 VWFP1 BMS1P21 MYBPC1 ZNF705EP MRPS6P2 CTD-2313N18.7 ANKRD18CP RP11-403F21.4 BP-2171C21.2 TTN FHL5 OOSP1 RP11-157L3.6 RBMY2CP RBMY2DP APOF ACTG1P10 SFTA3 OR1H1P NUS1P2
TRGV1 RP3-465N24.5 RP5-1065J22.4 PARP4P3 CSAG3 ENPP7P4 GRIFIN AC007389.1 AC092573.2 KCNK4 RP11-231I13.2 CTD-2575K13.6 RP11-402G3.3 ST3GAL1P1 RNY4P13 RP11-10K17.3 KRT18P60 AC055876.1 AC144568.4 FRG2KP UBE2L2 PKD1L3 RP11-848G14.2 RP11-403I13.4 RP11-132M7.2
RP11-23J9.7 RP11-506K19.1 CACNA1S CSPG4P13 SIGLEC6 CICP16 RP11-402G3.5 TPBGL CPO LA16C-60H5.7 RPL29P23 RP13-228J13.10 SLC25A24P1 MPPED1 CYP2G1P AC073464.7 RP11-343C2.7 TRGV5 CYP19A1 TRGV3 HMGN2P20 AF001550.9 RP11-752G15.4 RP11-119D9.4 RP11-211N8.3
